# ZNF362 (zinc finger protein 362)

Organism: Homo sapiens
Source: ChEA3 tissue library, upper GI
Content: genes co-expressed with the factor in samples of this tissue

Co-expressed genes (300):
GUCY1B1, RP11-591L14.1, GPS2P2, AP001052.1, LTO1P1, TRERF1, C1GALT1P1, RPSAP37, RP11-889L3.1, CTD-2550O8.7, RP11-62E14.2, ENPP3, ERAL1, TIMM9P2, RP11-67P15.1, RP5-1120P11.4, ST6GALNAC5, REDIC1, PJA1, DUSP8P5, ZNF222, MGMT, DNAJB1, RP4-800G7.1, AC016549.1,
PHC1P1, MRFAP1L1, EEF1A1P22, CASC3, RP11-208P4.1, JTB, ZNF789, DDX27, ZNF620, RP11-486A14.1, AC079250.1, CTD-2192J16.17, TTLL10, TSG101, LURAP1L, LY6G6C, ZNF143, GGACT, MTF1, EIF5AL1, TTC38, RPS15A, CMC1, ZNF423, HMGN1P20,
C3orf38, YBX1P1, PATL2, UBTFL8, TMEM221, STARD6, WASH2P, ZNF737, EIF3E, PMS2CL, LA16C-306E5.1, PKMP3, MRPL27, GULP1, CTC-479C5.12, CBLN2, CD22, GALNT13, UBA52P7, PRMT7, RPL7AP34, LUC7L2, SPDYE21, MAPRE2, HSPB1P1,
TTLL2, RPS7P10, AC055733.1, EEF1GP8, RP11-382A20.3, RPL39P36, SEC61G, TMEM223, C9orf85, RP11-270C12.3, DDX47, RP11-522B15.1, RPL10AP6, ZNF436, RP11-36C20.1, AC004158.1, SOCS1, RP11-483K5.2, MTM1, RP11-452N17.1, TSHZ3, RPL15P2, RGP1, ITGAE, GNB3,
CDH18, MYDGF, FABP5P2, RPP21, UBE2B, PECR, SPRY4, SNTG1, GUSBP5, ATP5F1EP2, ANKRD39, RPL5P14, RP11-106J23.1, SNRNP25, AC079807.3, SH2D6, RP11-182J1.14, RP11-713H12.2, CIAO2A, NR1I3, TMEM100, SHPK, RPL5P34, POLR2F, AC108925.1,
GADD45GIP1, SPAG4, AP000361.2, RP11-139K1.2, RPL15, FAM27E3, UNKL, SGF29, CTD-2651B20.2, EIF4E3, TIPIN, NIPSNAP3A, PIF1, MAPK10, TCEANC, NDST4, LIPT1, HELQ, SHLD3, ATOX1, CH17-248H7.3, RPS8P3, DLL1, RP5-864K19.6, CLTRN,
PEX39, RPS4XP11, RP11-144C15.2, SMIM8, AFG1L, PRKAR2B, PLPBP, BTF3, CARM1LP, KLF2, LGALS17A, SHISA7, ATXN7L1, NAP1L1, RP11-618I10.1, RP11-209A2.1, SLC7A13, TCF7L1, HVCN1, EMC6, UTP25, CACNA1G, RPS20, RP11-697E2.6, ARL4D,
TMEM270, PXDNL, FAAP20, ZNF3, CHURC1-FNTB, GRM7, PRDM6, SLC19A3, RAD9A, VRK2, ATRNL1, RPS13, AGBL1, EIF3H, MCEE, TPP2, ANAPC10, CACNB3, RP11-467I20.3, GRM6, TOX, NOSIP, GPR137B, ACHE, RPS3,
SAP30, AP006285.1, AP006285.2, CUEDC2, LAPTM4A, MS4A4E, HSP90AA5P, CAPN7, LRRC75B, SNRNP40, CCDC102A, RPL13P2, RP11-507M3.1, AGGF1, MTERF2, PILRA, LYARP1, EEF1AKMT2, FAM162A, RP11-51O6.1, GSTM1, AAR2, ATP8A2P3, TRIM23, TGS1,
EIF3F, RAB6C, KLF2P2, RPL24, ZNF415, NUDT17, ABHD14A, RPS2P24, RFX4, AC007163.1, EPHB6, RPL36, EAPP, POLRMT, UBE2E3, LUZP2, ARMC6, RPS4X, MRPL44, GXYLT2, HTR1DP1, AC090602.2, RPL30, MMP2, CFAP68,
HECTD2, RPL24P2, FAM193B, EARS2, TRIP4, NACA4P, RPL12P38, CCDC28A, DBF4, BCS1L, RP11-79E3.1, RFK, AC109829.2, ARC, ALKBH4, TEAD3, TET1, TEFM, GLIS1, KIF24, HDHD5, LRRC23, BMP1, ABITRAM, RP11-372E1.1,
HPCA, ZBED8, EML5, SEM1, RPL37P6, TM6SF1, AAAS, SFT2D1, DPM3, HOXA2, RPL10, RPL7AP6, FBXL12, RP11-20O24.4, DNAJC5B, NDUFS5, RP11-624D20.1, NUDCD2, UBE2I, RPL7AP31, LY96, H4C12, ATP5MJ, SCRT1, KIF2A
